# pure red-cell aplasia

Organism: Homo sapiens
Source: Alliance of Genome Resources disease annotations
Evidence codes: IAGP association of genotype and phenotype; IEA electronic annotation

A congenital hypoplastic anemia that is characterized by a normocytic normochromic anemia with severe reticulocytopenia and marked reduction or absence of erythroid precursors from the bone marrow.

Associated genes (3):
- HAMP (hepcidin antimicrobial peptide): marker via orthology, IEA based on Hamp (Rno)
- HLA-DQB1 (major histocompatibility complex, class II, DQ beta 1): implicated, IAGP PMID:18689790
- HLA-DRB1 (major histocompatibility complex, class II, DR beta 1): implicated, IAGP PMID:18689790

Further genes annotated to more specific terms (29):
- EPO (erythropoietin)
- FLVCR1 (FLVCR choline and heme transporter 1)
- GH1 (growth hormone 1)
- HEATR3 (HEAT repeat containing 3)
- KLF1 (KLF transcription factor 1)
- RPL11 (ribosomal protein L11)
- RPL15 (ribosomal protein L15)
- RPL18 (ribosomal protein L18)
- RPL26 (ribosomal protein L26)
- RPL27 (ribosomal protein L27)
- RPL35 (ribosomal protein L35)
- RPL35A (ribosomal protein L35a)
- RPL5 (ribosomal protein L5)
- RPL8 (ribosomal protein L8)
- RPS10 (ribosomal protein S10)
- RPS15A (ribosomal protein S15a)
- RPS17 (ribosomal protein S17)
- RPS19 (ribosomal protein S19)
- RPS20 (ribosomal protein S20)
- RPS24 (ribosomal protein S24)
- RPS26 (ribosomal protein S26)
- RPS26P11 (ribosomal protein S26 pseudogene 11)
- RPS27 (ribosomal protein S27)
- RPS28 (ribosomal protein S28)
- RPS29 (ribosomal protein S29)
- RPS7 (ribosomal protein S7)
- RPSA (ribosomal protein SA)
- RPSA2 (ribosomal protein SA 2)
- TSR2 (TSR2 ribosome maturation factor)

Identifier: DOID:1340
Synonyms: erythrocyte aplasia; erythrocyte aplasias; primary red cell aplasia; red cell hypoplasia
Parent terms: is a congenital hypoplastic anemia
Child terms with annotated genes: Diamond-Blackfan anemia (29)
